abdominal 6 ventral multidendritic neuron v'td2
Drosophila melanogaster, Alliance of Genome Resources curated wild-type expression

Ventral multidendritic neuron v'td2 with its soma located in segment A6. It has a projection that terminates in the ventrolateral fascicle (Qian et al., 2018).

Identifier: FBbt:00002587
Parent terms: is a larval abdominal 6 neuron; is a larval abdominal ventral multidendritic neuron v'td2

Genes expressed here (2):
- Gr89a (Gustatory receptor 89a): (third instar larval stage, in situ reporter) PMID:29367405
- Gr33a (Gustatory receptor 33a): (third instar larval stage, in situ reporter) PMID:29367405
